# spleen development

Organism: Canis lupus familiaris
Source: Gene Ontology annotations
Aspect: biological process
Evidence codes: IEA electronic annotation

The process whose specific outcome is the progression of the spleen over time, from its formation to the mature structure. The spleen is a large vascular lymphatic organ composed of white and red pulp, involved both in hemopoietic and immune system functions.

Genes annotated directly: involved in, IEA (6):
- TRAF3IP2 (TRAF3 interacting protein 2)
- TCF21 (transcription factor 21)
- NFKBIZ (NFKB inhibitor zeta)
- CITED2 (Cbp/p300 interacting transactivator with Glu/Asp rich carboxy-terminal domain 2)
- FADD (Fas associated via death domain)
- PCID2 (PCI domain containing 2)

Identifier: GO:0048536
Parent terms: is a hematopoietic or lymphoid organ development
